# regulation of respiratory burst

Organism: Homo sapiens
Source: Harmonizome dataset GO Biological Process Annotations 2023
Set type: biological process
Association: gene-biological process associations from curated gene annotations
Measurement: association by literature curation

Any process that modulates the rate frequency or extent of a phase of elevated metabolic activity, during which oxygen consumption increases; this leads to the production, by an NADH dependent system, of hydrogen peroxide (H2O2), superoxide anions and hydroxyl radicals. (Gene Ontology, GO_0060263)

Genes (11):
- CLEC7A (C-type lectin domain containing 7A)
- IGHA1 (immunoglobulin heavy constant alpha 1)
- RAC1 (Rac family small GTPase 1)
- INSR (insulin receptor)
- IGHA2 (immunoglobulin heavy constant alpha 2 (A2m marker))
- INS (insulin)
- RAC2 (Rac family small GTPase 2)
- JCHAIN (joining chain of multimeric IgA and IgM)
- NOXO1 (NADPH oxidase organizer 1)
- CAMK1D (calcium/calmodulin dependent protein kinase ID)
- NOXA1 (NADPH oxidase activator 1)

Link: http://amigo.geneontology.org/amigo/term/GO_0060263
